# endothelial cell-matrix adhesion

Organism: Homo sapiens
Source: Gene Ontology annotations
Aspect: biological process
Evidence codes: ISS sequence or structural similarity

The binding of an endothelial cell to the extracellular matrix via adhesion molecules.

Genes annotated directly (1):
- ADAMTS9 (ADAM metallopeptidase with thrombospondin type 1 motif 9): involved in, ISS (occurs in brain microvascular endothelial cell)

Identifier: GO:0090673
Parent terms: is a cell-matrix adhesion
